Phenotype: resistance to valproic acid (part 2 of 2)
Species: Schizosaccharomyces pombe
Database: PomBase single-locus phenotype annotations
Description: An increased chemical resistance phenotype observed in the vegetative growth phase of the life cycle in which cells grow in the presence of a higher concentration of valproic acid than normal.
Identifier: FYPO:0007808
Synonyms: resistance to valproic acid during vegetative growth
Parent terms: is a increased resistance to chemical during vegetative growth

Genes whose perturbation gives this phenotype, continued:
- pls1: pls1delta (deletion, cell growth assay) PMID:37787768
- SPOM_SPAC1786.04: SPAC1786.04delta (deletion, cell growth assay) PMID:37787768
- SPOM_SPCPB1C11.02 (amino-acid permease): SPCPB1C11.02delta (deletion, cell growth assay) PMID:37787768
- mms2: mms2delta (deletion, cell growth assay) PMID:37787768
- rit1: rit1delta (deletion, cell growth assay) PMID:37787768
- dlc1 (dynein light chain Dlc1): dlc1delta (deletion, cell growth assay) PMID:37787768
- iec5: iec5delta (deletion, cell growth assay) PMID:37787768
- rbm10: rbm10delta (deletion, cell growth assay) PMID:37787768
- eng1: eng1delta (deletion, cell growth assay) PMID:37787768
- gor1: gor1delta (deletion, cell growth assay) PMID:37787768
- SPOM_SPAP32A8.02: SPAP32A8.02delta (deletion, cell growth assay) PMID:37787768
- bun62: bun62delta (deletion, cell growth assay) PMID:37787768
- rei1: rei1delta (deletion, cell growth assay) PMID:37787768
- vps24: vps24delta (deletion, cell growth assay) PMID:37787768
- nrm1: nrm1delta (deletion, cell growth assay) PMID:37787768
- rsc58: rsc58delta (deletion, cell growth assay) PMID:37787768
- atd3: atd3delta (deletion, cell growth assay) PMID:37787768
- hip4: hip4delta (deletion, cell growth assay) PMID:37787768
- pwi1: pwi1delta (deletion, cell growth assay) PMID:37787768
- SPOM_SPNCRNA.242: SPNCRNA.242+ (wild_type, Overexpression, cell growth assay) PMID:34984977
- pof14: pof14delta (deletion, cell growth assay) PMID:37787768
- upf1: upf1delta (deletion, cell growth assay) PMID:37787768
- btb2: btb2delta (deletion, cell growth assay) PMID:37787768
- SPOM_SPNCRNA.137: SPNCRNA.137+ (wild_type, Overexpression, cell growth assay) PMID:34984977
- rdl2: rdl2delta (deletion, cell growth assay) PMID:34984977; rdl2delta (deletion, cell growth assay) PMID:37787768
- tom7: tom7delta (deletion, cell growth assay) PMID:37787768
- SPOM_SPBC1271.05C (zf-AN1 type zinc finger protein, involved in ER membrane translocation): SPBC1271.05cdelta (deletion, cell growth assay) PMID:37787768
- rlc1: rlc1delta (deletion, cell growth assay) PMID:37787768
- abc1 (ABC transmembrane transporter Abc1/Ybt1): abc1delta (deletion, cell growth assay) PMID:37787768
- ssp2: ssp2delta (deletion, cell growth assay) PMID:37787768
- SPOM_SPBC24C6.09C: SPBC24C6.09cdelta (deletion, cell growth assay) PMID:37787768
- atg1: atg1delta (deletion, cell growth assay) PMID:37787768
- sdh6: sdh6delta (deletion, cell growth assay) PMID:37787768
- rpp102: rpp102delta (deletion, cell growth assay) PMID:37787768
- tea2: tea2delta (deletion, cell growth assay) PMID:37787768
- sdh2: sdh2delta (deletion, cell viability assay) PMID:34984977
- cdd1: cdd1delta (deletion, cell growth assay) PMID:37787768
- rpl4301: rpl4301delta (deletion, cell growth assay) PMID:37787768
- rpl2702: rpl2702delta (deletion, cell growth assay) PMID:37787768
- ure2 (nickel-dependent urease Ure2): ure2delta (deletion, cell growth assay) PMID:37787768
- SPOM_SPAPB24D3.02C: SPAPB24D3.02cdelta (deletion, cell growth assay) PMID:37787768
- rnh203: rnh203delta (deletion, cell growth assay) PMID:37787768
- gpa2: gpa2delta (deletion, cell growth assay) PMID:37787768
- mug20: mug20delta (deletion, cell growth assay) PMID:37787768
- rga3: rga3delta (deletion, cell growth assay) PMID:37787768
- cbs2: cbs2delta (deletion, cell growth assay) PMID:37787768
- erm1: erm1delta (deletion, cell viability assay) PMID:34984977
- erv41: erv41delta (deletion, cell growth assay) PMID:37787768
- ulp2: ulp2delta (deletion, cell growth assay) PMID:37787768
- spn5: spn5delta (deletion, cell growth assay) PMID:37787768
- fra3: fra3delta (deletion, cell growth assay) PMID:37787768
- rps1502: rps1502delta (deletion, cell growth assay) PMID:37787768
- SPOM_SPCC320.06: SPCC320.06delta (deletion, cell growth assay) PMID:37787768
- SPOM_SPAC30D11.14C: SPAC30D11.14cdelta (deletion, cell growth assay) PMID:37787768
- SPOM_SPBC530.11C: SPBC530.11cdelta (deletion, cell growth assay) PMID:37787768
- rps1602: rps1602delta (deletion, cell growth assay) PMID:37787768
- fbp1: fbp1delta (deletion, cell growth assay) PMID:34984977; fbp1delta (deletion, cell viability assay) PMID:34984977
- rpl35A02: rpl35A02delta (deletion, cell growth assay) PMID:37787768
- ski3: ski3delta (deletion, cell growth assay) PMID:37787768
- SPOM_SPAC3F10.12C: SPAC3F10.12cdelta (deletion, cell growth assay) PMID:37787768
- sym1: sym1delta (deletion, cell viability assay) PMID:34984977
- SPOM_SPNCRNA.1361: SPNCRNA.1361+ (wild_type, Overexpression, cell growth assay) PMID:34984977
- SPOM_SPNCRNA.377: SPNCRNA.377+ (wild_type, Overexpression, cell growth assay) PMID:34984977
- nse5 (Smc5-6 complex non-SMC subunit Nse5): nse5delta (deletion, cell growth assay) PMID:37787768
- dbl2: dbl2delta (deletion, cell growth assay) PMID:37787768
- ipk1: ipk1delta (deletion, cell growth assay) PMID:37787768
- cwf19: cwf19delta (deletion, cell growth assay) PMID:37787768
- SPOM_SPNCRNA.1064: SPNCRNA.1064+ (wild_type, Overexpression, cell growth assay) PMID:34984977
- scp1: scp1delta (deletion, cell growth assay) PMID:37787768
- SPOM_SPAC18G6.13 (uncharacterized protein): eas1delta (deletion, cell growth assay) PMID:37787768
- scs2: scs2delta (deletion, cell growth assay) PMID:37787768
- tim13: tim13delta (deletion, cell growth assay) PMID:37787768
- gcn20: gcn20delta (deletion, cell growth assay) PMID:37787768
- SPOM_SPCC16A11.15C: SPCC16A11.15cdelta (deletion, cell growth assay) PMID:37787768
- din1: din1delta (deletion, cell growth assay) PMID:37787768
- ppk16: ppk16delta (deletion, cell viability assay) PMID:34984977
- syp1: syp1delta (deletion, cell growth assay) PMID:37787768
- iwr1: iwr1delta (deletion, cell growth assay) PMID:37787768
- duf8901: duf8901delta (deletion, cell growth assay) PMID:37787768
- puf1: puf1delta (deletion, cell growth assay) PMID:37787768
- rqt2: rqt2delta (deletion, cell growth assay) PMID:37787768
- toe4: toe4delta (deletion, cell growth assay) PMID:37787768
- pub1: pub1delta (deletion, cell growth assay) PMID:37787768
- spo13: spo13delta (deletion, cell growth assay) PMID:37787768
- rox3: rox3delta (deletion, cell growth assay) PMID:37787768
- hrp3: hrp3delta (deletion, cell growth assay) PMID:37787768
- nsk1: nsk1delta (deletion, cell growth assay) PMID:37787768
- rps401: rps401delta (deletion, cell growth assay) PMID:37787768
- SPOM_SPAC4F10.17: SPAC4F10.17delta (deletion, cell growth assay) PMID:37787768
- nab2: nab2delta (deletion, cell growth assay) PMID:37787768
- gdh2 (NAD-dependent glutamate dehydrogenase Gdh2): gdh2delta (deletion, cell growth assay) PMID:37787768
- cbp1: cbp1delta (deletion, cell growth assay) PMID:37787768
- SPOM_SPBPJ4664.05: aig1delta (deletion, cell growth assay) PMID:37787768
- trm61: trm61delta (deletion, cell growth assay) PMID:37787768
- rpp203: rpp203delta (deletion, cell growth assay) PMID:37787768
- pfl9 (DIPSY family glycoprotein): pfl9delta (deletion, cell growth assay) PMID:37787768
- SPOM_SPNCRNA.965: SPNCRNA.965+ (wild_type, Overexpression, cell growth assay) PMID:34984977
- hsr1: hsr1delta (deletion, cell growth assay) PMID:37787768
- sds23: sds23delta (deletion, cell growth assay) PMID:37787768
- trs130: trs130delta (deletion, cell growth assay) PMID:37787768
- brl2: brl2delta (deletion, cell growth assay) PMID:37787768
- rpa12: rpa12delta (deletion, cell growth assay) PMID:37787768
- ebs1: esl1delta (deletion, cell growth assay) PMID:37787768
- mde5: mde5delta (deletion, cell growth assay) PMID:37787768
- qcr9: qcr9delta (deletion, cell growth assay) PMID:37787768
- pmd1: pmd1delta (deletion, cell growth assay) PMID:37787768
- SPOM_SPCC777.02: SPCC777.02delta (deletion, cell growth assay) PMID:37787768
- pli1: pli1delta (deletion, cell growth assay) PMID:37787768
- SPOM_SPAC23C4.09C (chaperonin-containing T-complex associated protein): SPAC23C4.09cdelta (deletion, cell growth assay) PMID:34984977
- ccs1: ccs1delta (deletion, cell growth assay) PMID:37787768
- SPOM_SPNCRNA.189: SPNCRNA.189+ (wild_type, Overexpression, cell growth assay) PMID:34984977; SPNCRNA.189delta (deletion, cell growth assay) PMID:34984977
- nrk1: nrk1delta (deletion, cell growth assay) PMID:37787768
- pvg1: pvg1delta (deletion, cell growth assay) PMID:37787768
- SPOM_SPNCRNA.974: SPNCRNA.974+ (wild_type, Overexpression, cell growth assay) PMID:34984977
- pgp1: pgp1delta (deletion, cell growth assay) PMID:37787768
- SPOM_SPNCRNA.31: SPNCRNA.31+ (wild_type, Overexpression, cell growth assay) PMID:34984977
- ppi1: ppi1delta (deletion, cell growth assay) PMID:34984977; ppi1delta (deletion, cell growth assay) PMID:37787768
- sin1: sin1delta (deletion, cell growth assay) PMID:37787768
- ubp11: ubp11delta (deletion, cell growth assay) PMID:37787768
- SPOM_SPCC825.01: SPCC825.01delta (deletion, cell growth assay) PMID:37787768
- ski2: ski2delta (deletion, cell growth assay) PMID:37787768
- cdr1: cdr1delta (deletion, cell growth assay) PMID:37787768
- SPOM_SPNCRNA.1642: SPNCRNA.1642+ (wild_type, Overexpression, cell growth assay) PMID:34984977
- rho2: rho2delta (deletion, cell growth assay) PMID:34984977
- SPOM_SPAC869.03C: SPAC869.03cdelta (deletion, cell growth assay) PMID:37787768
- gyp7 (GTPase-activating protein Gyp7): gyp7delta (deletion, cell growth assay) PMID:37787768
- SPOM_SPAC1705.02: SPAC1705.02delta (deletion, cell growth assay) PMID:37787768
- rps1701: rps1701delta (deletion, cell growth assay) PMID:37787768
- gpc1: gpc1delta (deletion, cell growth assay) PMID:37787768
- dsc1: dsc1delta (deletion, cell growth assay) PMID:37787768
- atd1: atd1delta (deletion, cell growth assay) PMID:37787768
- hap2: hap2delta (deletion, cell growth assay) PMID:37787768
- arp9: arp9delta (deletion, cell growth assay) PMID:37787768
- SPOM_SPNCRNA.194: SPNCRNA.194+ (wild_type, Overexpression, cell growth assay) PMID:34984977
- got1: got1delta (deletion, cell growth assay) PMID:37787768
- SPOM_SPNCRNA.627: SPNCRNA.627(606-995) (partial_nucleotide_deletion, Overexpression, cell growth assay) PMID:34984977
- php2: php2delta (deletion, cell growth assay) PMID:34984977
- SPOM_SPBC18E5.10: SPBC18E5.10delta (deletion, cell viability assay) PMID:34984977
- mbx2: mbx2delta (deletion, cell growth assay) PMID:37787768
- moe1: moe1delta (deletion, cell viability assay) PMID:34984977
- ste24 (zinc metalloprotease Ste24): ste24delta (deletion, cell growth assay) PMID:37787768
- mdh1: mdh1delta (deletion, cell growth assay) PMID:37787768
- amk2 (serine/threonine protein kinase AMPK (beta) regulatory subunit Amk2): amk2delta (deletion, cell growth assay) PMID:37787768
- csn5: csn5delta (deletion, cell growth assay) PMID:37787768
- pof5: pof5delta (deletion, cell growth assay) PMID:37787768
- dpe1: dpe1delta (deletion, cell viability assay) PMID:34984977
- prl37: prl37+ (wild_type, Overexpression, cell growth assay) PMID:34984977
- pas1: pas1delta (deletion, cell growth assay) PMID:37787768
- mat3-Mi: mat3-Midelta (deletion, cell growth assay) PMID:37787768
- SPOM_SPNCRNA.1460: SPNCRNA.1460+ (wild_type, Overexpression, cell growth assay) PMID:34984977
- rpl4302: rpl4302delta (deletion, cell growth assay) PMID:37787768
- SPOM_SPNCRNA.30: SPNCRNA.30+ (wild_type, Overexpression, cell growth assay) PMID:34984977
- SPOM_SPNCRNA.159: SPNCRNA.159+ (wild_type, Overexpression, cell growth assay) PMID:34984977
- ker1: ker1delta (deletion, cell growth assay) PMID:37787768
- dre4: dre4delta (deletion, cell growth assay) PMID:37787768
- gcn1: gcn1delta (deletion, cell growth assay) PMID:37787768
- SPOM_SPNCRNA.87: SPNCRNA.87+ (wild_type, Overexpression, cell growth assay) PMID:34984977
- mug132: mug132delta (deletion, cell growth assay) PMID:37787768
- nab3: nab3delta (deletion, cell growth assay) PMID:37787768
- cox9 (cytochrome c oxidase subunit VIIa): cox9delta (deletion, cell growth assay) PMID:37787768
- byr3: byr3delta (deletion, cell growth assay) PMID:37787768
- rst2: rst2delta (deletion, cell growth assay) PMID:34984977
- nht1: nht1delta (deletion, cell growth assay) PMID:37787768
- atg8: atg8delta (deletion, cell growth assay) PMID:37787768
- cyp3: cyp3delta (deletion, cell growth assay) PMID:37787768
- hrb1 (RNA-binding and mRNA export factor): hrb1delta (deletion, cell growth assay) PMID:37787768
- cbp3: cbp3delta (deletion, cell growth assay) PMID:37787768
- SPOM_SPBP8B7.31: SPBP8B7.31delta (deletion, cell growth assay) PMID:34984977; SPBP8B7.31delta (deletion, cell viability assay) PMID:34984977
- nup37: nup37delta (deletion, cell growth assay) PMID:37787768
- ect1: ect1delta (deletion, cell growth assay) PMID:37787768
- mug35 (protein mug35): mug35delta (deletion, cell growth assay) PMID:37787768
- mae1: mae1delta (deletion, cell growth assay) PMID:37787768
- clr4: clr4delta (deletion, cell growth assay) PMID:37787768
- trk1 (plasma membrane potassium ion transmembrane transporter Trk1): trk1delta (deletion, cell growth assay) PMID:37787768
- myh1: myh1delta (deletion, cell growth assay) PMID:37787768
- rpl39: rpl39delta (deletion, cell growth assay) PMID:37787768
- gpd1: gpd1delta (deletion, cell growth assay) PMID:34984977; gpd1delta (deletion, cell growth assay) PMID:37787768
- mmb1: mmb1delta (deletion, cell growth assay) PMID:37787768
- rpl1002: rpl1002delta (deletion, cell growth assay) PMID:37787768
- xan1: xan1delta (deletion, cell growth assay) PMID:37787768
- msc1: msc1delta (deletion, cell growth assay) PMID:37787768
- pof8: pof8delta (deletion, cell growth assay) PMID:37787768
- tom5: tom5delta (deletion, cell growth assay) PMID:37787768
- SPOM_SPAC3C7.04: SPAC3C7.04delta (deletion, cell growth assay) PMID:37787768
- aip1: aip1delta (deletion, cell growth assay) PMID:37787768
- SPOM_SPAC1296.01C: SPAC1296.01cdelta (deletion, cell growth assay) PMID:37787768
- SPOM_SPCC1259.16: SPCC1259.16delta (deletion, cell growth assay) PMID:37787768
- SPOM_SPNCRNA.650: SPNCRNA.650+ (wild_type, Overexpression, cell growth assay) PMID:34984977
- rad2: rad2delta (deletion, cell growth assay) PMID:37787768
- SPOM_SPNCRNA.1348: SPNCRNA.1348+ (wild_type, Overexpression, cell growth assay) PMID:34984977
- SPOM_SPBC9B6.11C: SPBC9B6.11cdelta (deletion, cell growth assay) PMID:37787768
- SPOM_SPAPJ691.02: moh1delta (deletion, cell growth assay) PMID:37787768
- hut1 (UDP-galactose transporter HUT1): hut1delta (deletion, cell growth assay) PMID:37787768
- cyc3: cyc3delta (deletion, cell growth assay) PMID:37787768
- pho84: pho84delta (deletion, cell growth assay) PMID:37787768
- SPOM_SPCC1259.08: SPCC1259.08delta (deletion, cell growth assay) PMID:37787768
- prm1: prm1delta (deletion, cell growth assay) PMID:37787768
- ctu2: ctu2delta (deletion, cell growth assay) PMID:37787768
- tif308: tif308delta (deletion, cell viability assay) PMID:34984977
- SPOM_SPNCRNA.1624: SPNCRNA.426delta15-1422 (partial_nucleotide_deletion, cell viability assay) PMID:34984977
- mfc1: mfc1delta (deletion, cell growth assay) PMID:37787768
- SPOM_SPNCRNA.90: SPNCRNA.90+ (wild_type, Overexpression, cell growth assay) PMID:34984977
- fbp1-ot2: fbp1-ot2+ (wild_type, Overexpression, cell growth assay) PMID:34984977
- twf1: twf1delta (deletion, cell growth assay) PMID:37787768
- tim15: zim17delta (deletion, cell growth assay) PMID:37787768
- cms1: cms1delta (deletion, cell growth assay) PMID:37787768
- msn5: msn5delta (deletion, cell growth assay) PMID:37787768
- tpp1 (trehalose-6-phosphate phosphatase Tpp1): tpp1delta (deletion, cell growth assay) PMID:34984977
- SPOM_SPAC688.03C: SPAC688.03cdelta (deletion, cell viability assay) PMID:34984977
- gst4: gst4delta (deletion, cell growth assay) PMID:37787768
- apl1: apl1delta (deletion, cell growth assay) PMID:37787768
- hem3: hem3delta (deletion, cell growth assay) PMID:37787768
- SPOM_SPBC409.08: SPBC409.08delta (deletion, cell growth assay) PMID:37787768
- pfd1 (prefoldin subunit 1): pfd1delta (deletion, cell growth assay) PMID:37787768
- cph1: cph1delta (deletion, cell growth assay) PMID:37787768
- SPOM_SPNCRNA.720: SPNCRNA.720+ (wild_type, Overexpression, cell growth assay) PMID:34984977
- lsk1: lsk1delta (deletion, cell growth assay) PMID:37787768
- dcw1: dcw1delta (deletion, cell growth assay) PMID:37787768
- cdb4: cdb4delta (deletion, cell growth assay) PMID:37787768
- arg3: arg3delta (deletion, cell growth assay) PMID:37787768
- hht2: hht2delta (deletion, cell growth assay) PMID:37787768
- fub2: fub2delta (deletion, cell growth assay) PMID:37787768
- yox1: yox1delta (deletion, cell growth assay) PMID:37787768
- rpl29: rpl29delta (deletion, cell growth assay) PMID:34984977
- cip2: cip2delta (deletion, cell growth assay) PMID:37787768
- tfs1: tfs1delta (deletion, cell growth assay) PMID:34984977; tfs1delta (deletion, cell growth assay) PMID:37787768
- SPOM_SPNCRNA.190: SPNCRNA.190+ (wild_type, Overexpression, cell growth assay) PMID:34984977
- ies2 (Ino80 complex subunit Ies2): ies2delta (deletion, cell growth assay) PMID:37787768
- mzm1: mzm1delta (deletion, cell growth assay) PMID:37787768
- rpl1702 (60S ribosomal protein uL22): rpl1702delta (deletion, cell growth assay) PMID:37787768
- pex7: pex7delta (deletion, cell growth assay) PMID:37787768
